# Early-onset progressive leukoencephalopathy-central nervous system calcification-deafness-visual impairment syndrome

Organism: Homo sapiens
Source: Orphanet rare diseases and associated genes

A rare genetic neurological disorder characterized by early-onset progressive leukoencephalopathy, severe developmental delay, early-onset or congenital deafness (only few cases reported without hearing loss), and visual impairment. All patients manifest calcifications in brain and spinal cord. Cognitive impairment, seizures, hypotonia, spastic tetraplegia or quadriplegia are observed in the majority of the patients. Variable features may include microcephaly and anemia.

Associated genes (1):
- KARS1 (lysyl-tRNA synthetase 1): disease-causing germline mutation(s), PMID:28887846

Identifier: ORPHA:3240
Parent terms: is a Rare syndromic genetic deafness; is a Rare syndromic intellectual disability without multiple congenital anomalies/dysmorphic syndrome; is a Primary renal tubular acidosis; is a Common variable immunodeficiency phenotype due to germinal monogenic mutation
